Organism: Homo sapiens
Source: Rat Genome Database disease ontology annotations
Evidence codes: IAGP association of genotype and phenotype

Genes annotated directly (3):
- DEPDC5 (DEP domain containing 5, GATOR1 subcomplex subunit): IAGP from ClinVar PMID:23542697
- SNAPC4 (small nuclear RNA activating complex polypeptide 4): IAGP from ClinVar PMID:36965478
- RYR1 (ryanodine receptor 1): IAGP from ClinVar PMID:25741868; IAGP from ClinVar PMID:28492532

Disease: distal arthrogryposis type 10
A distal arthrogryposis that has material basis in heterozygous mutation in the chromosome region 2q31.3-q32.1.
Identifier: DOID:0111593
Synonyms: DA10; plantar flexion contracture; short Achilles tendon; short tendo calcaneus
Parent terms: is a distal arthrogryposis; is a autosomal dominant disease
